GOBP_RESPONSE_TO_GLUCAGON
Homo sapiens, MSigDB 2026.2.Hs, GO biological process

response to glucagon

Exact source: GO:0033762

Members (29):
- PRKAR2A (protein kinase cAMP-dependent type II regulatory subunit alpha)
- ADCY7 (adenylate cyclase 7)
- ADCY6 (adenylate cyclase 6)
- ADCY8 (adenylate cyclase 8)
- ADCY4 (adenylate cyclase 4)
- PRKACA (protein kinase cAMP-activated catalytic subunit alpha)
- GLP2R (glucagon like peptide 2 receptor)
- ADCY9 (adenylate cyclase 9)
- SREBF1 (sterol regulatory element binding transcription factor 1)
- ASS1 (argininosuccinate synthase 1)
- ADCY1 (adenylate cyclase 1)
- GCG (glucagon)
- CPS1 (carbamoyl-phosphate synthase 1)
- CREB1 (cAMP responsive element binding protein 1)
- PRKAR1B (protein kinase cAMP-dependent type I regulatory subunit beta)
- CRY1 (cryptochrome circadian regulator 1)
- GLP1R (glucagon like peptide 1 receptor)
- ADCY2 (adenylate cyclase 2)
- CDO1 (cysteine dioxygenase type 1)
- CYC1 (cytochrome c1)
- CCNA2 (cyclin A2)
- ADCY5 (adenylate cyclase 5)
- HMGCS2 (3-hydroxy-3-methylglutaryl-CoA synthase 2)
- ADCY3 (adenylate cyclase 3)
- GNAS (GNAS complex locus)
- PRKAR2B (protein kinase cAMP-dependent type II regulatory subunit beta)
- GCGR (glucagon receptor)
- PRKAR1A (protein kinase cAMP-dependent type I regulatory subunit alpha)
- GOT1 (glutamic-oxaloacetic transaminase 1)
